miR-1224-5p
Homo sapiens, TargetScan Human 7.2

Method: predicted from conserved seed matches in 3' UTRs; 8mer sites are usually the strongest, then 7mer-m8 and 7mer-A1

Predicted targets whose best site is 7mer-a1 (42):
- ZNF652 (zinc finger protein 652)
- KMT2D (lysine methyltransferase 2D)
- SLC16A2 (solute carrier family 16 member 2)
- SLC35E4 (solute carrier family 35 member E4)
- TRIM44 (TRIM family member 44)
- IPO5 (importin 5)
- HAPSTR1 (HUWE1 associated protein modifying stress responses)
- BLOC1S2 (biogenesis of lysosomal organelles complex 1 subunit 2)
- PRC1 (protein regulator of cytokinesis 1)
- STX5 (syntaxin 5)
- INSR (insulin receptor)
- NRK (Nik related kinase)
- GLIPR2 (GLI pathogenesis related 2)
- YWHAZ (tyrosine 3-monooxygenase/tryptophan 5-monooxygenase activation protein zeta)
- ENAH (ENAH actin regulator)
- TGFBR2 (transforming growth factor beta receptor 2)
- PRPF31 (pre-mRNA processing factor 31)
- GPBP1 (GC-rich promoter binding protein 1)
- ELFN2 (extracellular leucine rich repeat and fibronectin type III domain containing 2)
- RRAGD (Ras related GTP binding D)
- LUZP1 (leucine zipper protein 1)
- CEP15 (centrosomal protein 15)
- ENSG00000263020
- AP5S1 (adaptor related protein complex 5 subunit sigma 1)
- SPTBN1 (spectrin beta, non-erythrocytic 1)
- ZBTB10 (zinc finger and BTB domain containing 10)
- PDIA3 (protein disulfide isomerase family A member 3)
- RTL5 (retrotransposon Gag like 5)
- ZFP36L2 (ZFP36 like 2 zinc finger CCCH-type)
- F10 (coagulation factor X)
- AGFG1 (ArfGAP with FG repeats 1)
- ISCA2 (iron-sulfur cluster assembly 2)
- IPO11 (importin 11)
- LRRC31 (leucine rich repeat containing 31)
- GREM1 (gremlin 1, DAN family BMP antagonist)
- IDE (insulin degrading enzyme)
- ITPRIPL2 (ITPRIP like 2)
- NOL4L (nucleolar protein 4 like)
- NXF1 (nuclear RNA export factor 1)
- TENT4B (terminal nucleotidyltransferase 4B)
- CCNP (cyclin P)
- PSMD1 (proteasome 26S subunit, non-ATPase 1)

Predicted targets whose best site is 7mer-m8 (111):
- AC010441.1
- AC140061.12
- ADORA1 (adenosine A1 receptor)
- AMD1 (adenosylmethionine decarboxylase 1)
- ANKFY1 (ankyrin repeat and FYVE domain containing 1)
- AP5M1 (adaptor related protein complex 5 subunit mu 1)
- ARHGEF39 (Rho guanine nucleotide exchange factor 39)
- ATOH7 (atonal bHLH transcription factor 7)
- BAG1 (BAG cochaperone 1)
- CBX5 (chromobox 5)
- CCDC134 (coiled-coil domain containing 134)
- CDK12 (cyclin dependent kinase 12)
- CDK6 (cyclin dependent kinase 6)
- CHIC1 (cysteine rich hydrophobic domain 1)
- CHST11 (carbohydrate sulfotransferase 11)
- CKAP5 (cytoskeleton associated protein 5)
- CNGB3 (cyclic nucleotide gated channel subunit beta 3)
- COL13A1 (collagen type XIII alpha 1 chain)
- CREB1 (cAMP responsive element binding protein 1)
- CRLF3 (cytokine receptor like factor 3)
- CSNK1G1 (casein kinase 1 gamma 1)
- DCUN1D4 (defective in cullin neddylation 1 domain containing 4)
- DPY19L1 (dpy-19 like C-mannosyltransferase 1)
- DTX4 (deltex E3 ubiquitin ligase 4)
- DYRK1A (dual specificity tyrosine phosphorylation regulated kinase 1A)
- ESS2 (ess-2 spliceosome associated protein)
- FGF1 (fibroblast growth factor 1)
- FGFR1 (fibroblast growth factor receptor 1)
- FIGN (fidgetin, microtubule severing factor)
- FOSB (FosB proto-oncogene, AP-1 transcription factor subunit)
- GPD1 (glycerol-3-phosphate dehydrogenase 1)
- GPR137C (G protein-coupled receptor 137C)
- GPX5 (glutathione peroxidase 5)
- GRIN2B (glutamate ionotropic receptor NMDA type subunit 2B)
- GRIN3A (glutamate ionotropic receptor NMDA type subunit 3A)
- H3-3B (H3.3 histone B)
- HCN3 (hyperpolarization activated cyclic nucleotide gated potassium channel 3)
- HCN4 (hyperpolarization activated cyclic nucleotide gated potassium channel 4)
- HGF (hepatocyte growth factor)
- HTRA3 (HtrA serine peptidase 3)
- IGF2R (insulin like growth factor 2 receptor)
- KCNC4 (potassium voltage-gated channel subfamily C member 4)
- KCNJ6 (potassium inwardly rectifying channel subfamily J member 6)
- KCNK3 (potassium two pore domain channel subfamily K member 3)
- KDM5C (lysine demethylase 5C)
- KIF21B (kinesin family member 21B)
- KLF3 (KLF transcription factor 3)
- KLHL15 (kelch like family member 15)
- KPNA1 (karyopherin subunit alpha 1)
- LDLRAD2 (low density lipoprotein receptor class A domain containing 2)
- MAPK10 (mitogen-activated protein kinase 10)
- MAPK4 (mitogen-activated protein kinase 4)
- MBTPS2 (membrane bound transcription factor peptidase, site 2)
- MLEC (malectin)
- MMP16 (matrix metallopeptidase 16)
- MOCS2 (molybdenum cofactor synthesis 2)
- MPLKIP (M-phase specific PLK1 interacting protein)
- NFIB (nuclear factor I B)
- NOLC1 (nucleolar and coiled-body phosphoprotein 1)
- NOP9 (NOP9 nucleolar protein)
- NOVA1 (NOVA alternative splicing regulator 1)
- NT5DC3 (5'-nucleotidase domain containing 3)
- NUFIP2 (nuclear FMR1 interacting protein 2)
- NUP37 (nucleoporin 37)
- OSCAR (osteoclast associated Ig-like receptor)
- PANK1 (pantothenate kinase 1)
- PAX5 (paired box 5)
- PDK2 (pyruvate dehydrogenase kinase 2)
- PHETA1 (PH domain containing endocytic trafficking adaptor 1)
- PIGR (polymeric immunoglobulin receptor)
- PKD1 (polycystin 1, transient receptor potential channel interacting)
- PLCXD3 (phosphatidylinositol specific phospholipase C X domain containing 3)
- PLXNA1 (plexin A1)
- PPP1R3B (protein phosphatase 1 regulatory subunit 3B)
- PRR12 (proline rich 12)
- PRRT2 (proline rich transmembrane protein 2)
- PRRT4 (proline rich transmembrane protein 4)
- PTCHD1 (patched domain containing 1)
- PTGR3 (prostaglandin reductase 3)
- PTPRF (protein tyrosine phosphatase receptor type F)
- RAB2A (RAB2A, member RAS oncogene family)
- RAB42 (RAB42, member RAS oncogene family)
- RHOQ (ras homolog family member Q)
- RIMS4 (regulating synaptic membrane exocytosis 4)
- SATB1 (SATB homeobox 1)
- SELENOK (selenoprotein K)
- SIPA1L3 (signal induced proliferation associated 1 like 3)
- SKP1 (S-phase kinase associated protein 1)
- SLC46A1 (solute carrier family 46 member 1)
- SLC7A14 (solute carrier family 7 member 14)
- SLC9A5 (solute carrier family 9 member A5)
- SNX33 (sorting nexin 33)
- SSTR3 (somatostatin receptor 3)
- TEAD3 (TEA domain transcription factor 3)
- TFIP11 (tuftelin interacting protein 11)
- TLN1 (talin 1)
- TM4SF18 (transmembrane 4 L six family member 18)
- TMEM86A (transmembrane protein 86A)
- UBE2V2 (ubiquitin conjugating enzyme E2 V2)
- UBE2W (ubiquitin conjugating enzyme E2 W)
- USH1G (USH1 protein network component sans)
- UTP25 (UTP25 small subunit processome component)
- VWC2 (von Willebrand factor C domain containing 2)
- WNT2B (Wnt family member 2B)
- WNT4 (Wnt family member 4)
- YDJC (YdjC chitooligosaccharide deacetylase homolog)
- ZBTB47 (zinc finger and BTB domain containing 47)
- ZC2HC1C (zinc finger C2HC-type containing 1C)
- ZFP91 (ZFP91 zinc finger protein, atypical E3 ubiquitin ligase)
- ZNF629 (zinc finger protein 629)
- ZNF75A (zinc finger protein 75A)

Predicted targets whose best site is 8mer (62):
ABHD13, ACACB, ACVR2B, ALG14, ASCC1, CAPN5, CBX3, CCDC149, CCDC80, CELF2, CLEC4F, ECHDC3, FADS1, FMNL3, FNDC3B, GPSM3, HCFC2, HNRNPU, INHBE, ITSN1, KLHL14, LBP, MED20, METAP1, MMADHC,
NCKAP1, NEUROD4, NIPA2, NMNAT1, OGFOD1, ORC2, PAQR4, PLCB3, POMGNT1, PPP1R9B, PPWD1, PRPF40A, PXT1, QTMAN, RP11-422N16.3, RPE, RPRD2, RUNX1T1, SAMD12, SCML4, SEPHS1, SESTD1, SLC35H1, SLC5A10, SND1,
SP1, SUN1, SYNPO2, SYT14, THRB, THSD7A, TLCD2, TMEM185B, TMEM221, TTC14, TUBB2A, WWTR1
